Organism: Mus musculus
Source: MSigDB 2026.2.Mm, Mammalian Phenotype Ontology

Members (65):
- Abcg1 (ATP binding cassette subfamily G member 1)
- Ada (adenosine deaminase)
- Aire (autoimmune regulator)
- Arhgef1 (Rho guanine nucleotide exchange factor 1)
- Arpc1b (actin related protein 2/3 complex, subunit 1B)
- Bach2 (BTB and CNC homology, basic leucine zipper transcription factor 2)
- Bcl3 (B cell leukemia/lymphoma 3)
- Ccr2 (C-C motif chemokine receptor 2)
- Clec4a2 (C-type lectin domain family 4, member a2)
- Cx3cr1 (C-X3-C motif chemokine receptor 1)
- Cxcr2 (C-X-C motif chemokine receptor 2)
- Cyp19a1 (cytochrome P450, family 19, subfamily a, polypeptide 1)
- Dph6 (diphthamine biosynthesis 6)
- Duoxa2 (dual oxidase maturation factor 2)
- Fgl2 (fibrinogen-like protein 2)
- Foxp3 (forkhead box P3)
- Ftx (Ftx transcript, Xist regulator, non-protein coding)
- Gpa33 (glycoprotein A33 transmembrane)
- Gramd4 (GRAM domain containing 4)
- Ifih1 (interferon induced with helicase C domain 1)
- Ighg2c (immunoglobulin heavy constant gamma 2C)
- Il10 (interleukin 10)
- Il18 (interleukin 18)
- Il36g (interleukin 36G)
- Inpp5d (inositol polyphosphate-5-phosphatase D)
- Itgam (integrin alpha M)
- Itgax (integrin alpha X)
- Itgb2 (integrin beta 2)
- Jak3 (Janus kinase 3)
- Klra17 (killer cell lectin-like receptor, subfamily A, member 17)
- Lair1 (leukocyte-associated Ig-like receptor 1)
- Lgr5 (leucine rich repeat containing G protein coupled receptor 5)
- Lyn (Lyn proto-oncogene, Src family tyrosine kinase)
- Mavs (mitochondrial antiviral signaling protein)
- Mfap2 (microfibrillar-associated protein 2)
- Mir142hg (Mir142 host gene (non-protein coding))
- Myd88 (myeloid differentiation primary response gene 88)
- Nfkb2 (nuclear factor of kappa light polypeptide gene enhancer in B cells 2, p49/p100)
- Nlrp1a (NLR family, pyrin domain containing 1A)
- Pclaf (PCNA clamp associated factor)
- Pla2g2d (phospholipase A2, group IID)
- Pld4 (phospholipase D family member 4)
- Plet1 (placenta expressed transcript 1)
- Plpp6 (phospholipid phosphatase 6)
- Prkdc (protein kinase, DNA activated, catalytic polypeptide)
- Ptpn22 (protein tyrosine phosphatase, non-receptor type 22 (lymphoid))
- Ptpn6 (protein tyrosine phosphatase, non-receptor type 6)
- Ptprc (protein tyrosine phosphatase receptor type C)
- Runx3 (runt related transcription factor 3)
- Setx (senataxin)
- Sik3 (SIK family kinase 3)
- Slamf9 (SLAM family member 9)
- Stard7 (StAR related lipid transfer domain containing 7)
- Stk4 (serine/threonine kinase 4)
- Ticam1 (TIR domain containing adaptor molecule 1)
- Tmprss6 (transmembrane serine protease 6)
- Tnf (tumor necrosis factor)
- Tnip1 (TNFAIP3 interacting protein 1)
- Traf3ip2 (TRAF3 interacting protein 2)
- Trappc9 (trafficking protein particle complex 9)
- Tyrobp (TYRO protein tyrosine kinase binding protein)
- Wbp1l (WW domain binding protein 1 like)
- Xcl1 (chemokine (C motif) ligand 1)
- Xrcc5 (X-ray repair complementing 5)
- Zbtb46 (zinc finger and BTB domain containing 46)

Gene set: MP_INCREASED_DENDRITIC_CELL_NUMBER
greater number of a cells of hematopoietic origin, typically resident in particular tissues, specialized in the uptake, processing, and transport of antigens to lymph nodes for the purpose of stimulating an immune response via T cell activation
Exact source: MP:0008126
